# pyruvate kinase activity

Organism: Schizosaccharomyces pombe
Source: Gene Ontology annotations
Aspect: molecular function
Evidence codes: IBA biological aspect of ancestor; IDA direct assay; IEA electronic annotation

Catalysis of the reaction: ADP + H+ + phosphoenolpyruvate = ATP + pyruvate.

Genes annotated directly (1):
- pyk1 (pyruvate kinase): enables, IDA PMID:9790887; IEA; IBA

Identifier: GO:0004743
Parent terms: is a phosphotransferase activity, alcohol group as acceptor
